Gene set: PROTEASOME REGULATORY PARTICLE, BASE SUBCOMPLEX
Species: Homo sapiens
Database: Enrichr library COMPARTMENTS Curated 2025
Set type: proteins located in a subcellular compartment
Resource: https://compartments.jensenlab.org/Search

Genes (9):
PSMC1, PSMC2, PSMC3, PSMC4, PSMC5, PSMC6, PSMD1, PSMD2, PSMD4
